# P-P-bond-hydrolysis-driven transmembrane transporter activity (GO:0015405)

Organism: Saccharomyces cerevisiae
Source: YeastEnrichr library GO Molecular Function 2018
Set type: genes annotated to a Gene Ontology molecular function

Genes (27):
- ADP1 (putative ATP-dependent permease ADP1)
- ATM1 (ATP-binding cassette Fe/S cluster precursor transporter ATM1)
- AUS1 (ATP-binding cassette sterol transporter AUS1)
- BCS1 (bifunctional AAA family ATPase chaperone/translocase BCS1)
- BPT1 (ATP-binding cassette bilirubin transporter BPT1)
- NFT1 (putative multidrug transporter NFT1)
- PDR10 (ATP-binding cassette multidrug transporter PDR10)
- PDR11 (ATP-binding cassette multidrug transporter PDR11)
- PDR12 (ATP-binding cassette multidrug transporter PDR12)
- PDR15 (ATP-binding cassette multidrug transporter PDR15)
- PDR18 (ATP-binding cassette multidrug transporter PDR18)
- PDR5 (ATP-binding cassette multidrug transporter PDR5)
- PXA1 (ATP-binding cassette long-chain fatty acid transporter PXA1)
- PXA2 (ATP-binding cassette long-chain fatty acid transporter PXA2)
- SBH1 (Arf family guanine nucleotide exchange factor SBH1)
- SBH2 (Arf family guanine nucleotide exchange factor SBH2)
- SEC61 (translocon subunit SEC61)
- SNQ2 (ATP-binding cassette transporter SNQ2)
- SSS1 (translocon subunit SSS1)
- STE6 (ATP-binding cassette a-factor transporter STE6)
- TOM20 (TOM complex receptor protein TOM20)
- VMR1 (putative ATP-binding cassette multidrug transporter VMR1)
- YBT1 (bile acid-transporting ATPase YBT1)
- YCF1 (ATP-binding cassette glutathione S-conjugate transporter YCF1)
- YKR104W (uncharacterized protein)
- YOL075C (uncharacterized protein)
- YOR1 (ATP-binding cassette transporter YOR1)
